Organism: Homo sapiens
Source: LncTarD

Positively regulated targets (1):
- ARAP1 (ArfGAP with RhoGAP domain, ankyrin repeat and PH domain 1): Kidney disease, transcriptional regulation, cell proliferation(+);fibrotic(+);EGFR/TGF-beta/SMAD3 signaling pathway(+); PMID 32969198

Regulator (lncRNA or gene): ARAP1-AS2 (ARAP1 antisense RNA 2)
